autosomal dominant nonsyndromic deafness 11
Xenopus laevis, Alliance of Genome Resources disease annotations

An autosomal dominant nonsyndromic deafness that is characterized by postlingual onset in the first decade of life with a flat or gently downsloping audioprofiles and has material basis in mutation in the MYO7A gene on chromosome 11q13.

Identifier: DOID:0110543
Synonyms: autosomal dominant deafness 11; autosomal dominant nonsyndromic hearing loss 11; DFNA11
Parent terms: is a autosomal dominant nonsyndromic deafness
Evidence codes: IEA electronic annotation

Associated genes (1):
- myo7a.L (myosin 7a L homeolog): implicated via orthology, IEA based on MYO7A (Hsa)
